Organism: Homo sapiens
Source: Rat Genome Database disease ontology annotations
Evidence codes: IDA direct assay; ISO sequence orthology

Genes annotated directly (42):
- MAP2K4 (mitogen-activated protein kinase kinase 4): ISO PMID:19668425
- XDH (xanthine dehydrogenase): treatment, ISO PMID:9288448
- CCL2 (C-C motif chemokine ligand 2): treatment, ISO PMID:24325836
- HGF (hepatocyte growth factor): ISO PMID:11818401 | treatment, IDA PMID:11818401
- CNTF (ciliary neurotrophic factor): treatment, ISO PMID:8125754
- KCNJ10 (potassium inwardly rectifying channel subfamily J member 10): ISO PMID:16330144; ISO PMID:20132867
- PTGER2 (prostaglandin E receptor 2): ISO PMID:19264896 | treatment, ISO PMID:19264896
- RNF2 (ring finger protein 2): ISO PMID:20740046
- FGF2 (fibroblast growth factor 2): ISO PMID:9561364 | treatment, IDA PMID:14975212; IDA PMID:8125754
- SOD2 (superoxide dismutase 2): ISO PMID:22240151 | treatment, IDA PMID:22240151
- CASP7 (caspase 7): ISO PMID:20702827
- GLUL (glutamate-ammonia ligase): treatment, ISO PMID:22008240
- NOS3 (nitric oxide synthase 3): ISO PMID:12634478; ISO PMID:9950605 | treatment, ISO PMID:11496119
- PTGER4 (prostaglandin E receptor 4): ISO PMID:19264896
- IL6 (interleukin 6): ISO PMID:16530172
- DUSP1 (dual specificity phosphatase 1): treatment, ISO PMID:21094639
- BDNF (brain derived neurotrophic factor): IDA PMID:10549664
- IL1A (interleukin 1 alpha): ISO PMID:7890488
- HMOX1 (heme oxygenase 1): ISO PMID:20357190
- APAF1 (apoptotic peptidase activating factor 1): treatment, ISO PMID:22143029
- PTGER3 (prostaglandin E receptor 3): ISO PMID:19264896
- OPA1 (OPA1 mitochondrial dynamin like GTPase): ISO PMID:19122832
- CAT (catalase): treatment, ISO PMID:22509733
- HMGB1 (high mobility group box 1): ISO PMID:21999229
- LPAR1 (lysophosphatidic acid receptor 1): ISO PMID:17026968
- BCL2 (BCL2 apoptosis regulator): treatment, ISO PMID:25535961
- VEGFA (vascular endothelial growth factor A): ISO PMID:17591953
- BAD (BCL2 associated agonist of cell death): treatment, ISO PMID:23056591
- PTGER1 (prostaglandin E receptor 1): ISO PMID:19264896
- BCL2L1 (BCL2 like 1): treatment, ISO PMID:23056591
- HDAC2 (histone deacetylase 2): treatment, ISO PMID:23696608
- TLR4 (toll like receptor 4): ISO PMID:21031135
- ICAM1 (intercellular adhesion molecule 1): ISO PMID:15007035 | treatment, ISO PMID:10235552
- SERPINF1 (serpin family F member 1): IDA PMID:16822505
- CLU (clusterin): ISO PMID:15139011
- BAX (BCL2 associated X, apoptosis regulator): treatment, ISO PMID:23056591
- HSPB1 (heat shock protein family B (small) member 1): ISO PMID:21310899
- IL1B (interleukin 1 beta): ISO PMID:7890488
- TNF (tumor necrosis factor): ISO PMID:18660426
- FXN (frataxin): ISO PMID:27537261 | ameliorates, IDA PMID:27537261
- REN (renin): treatment, ISO PMID:24709336
- STAT3 (signal transducer and activator of transcription 3): treatment, ISO PMID:21858029

Disease: Retina Reperfusion Injury
Adverse functional, metabolic, or structural changes in ischemic tissues resulting from the restoration of blood flow to the retina, including swelling; hemorrhage; necrosis; and damage from free radicals.
Identifier: DOID:9001725
Synonyms: Retinal Ischemia-Reperfusion Injury; RIRI
Parent terms: is a retinal disease; is a Reperfusion Injury
